GO term: regulation of neuroinflammatory response
Species: Bos taurus
Database: Gene Ontology annotations
Description: Any process that modulates the frequency, rate or extent of neuroinflammatory response.
Identifier: GO:0150077
Parent terms: is a regulation of inflammatory response
Regulates: regulates neuroinflammatory response
Child terms with annotated genes: positive regulation of neuroinflammatory response (6); negative regulation of neuroinflammatory response (5); regulation of microglial cell activation (5)
Aspect: biological process
Evidence codes: IEA electronic annotation; ISS sequence or structural similarity

Genes annotated directly (4):
- LOC516008 (CD200 receptor 1-like): involved in, IEA
- PTGS2 (prostaglandin-endoperoxide synthase 2): involved in, IEA; ISS
- F1MGU6: involved in, IEA
- DAGLA (diacylglycerol lipase alpha): involved in, IEA

Further genes annotated to more specific terms (11):
MMP8 IGF1 LDLR PLCG2 CALHM2 MAPK3 TREM2 TTC1 NR1D1 GRN CCL5
